Signature: StemCell_Murat08_6genes
Species: Homo sapiens
Database: GeneSigDB
Description: Table A14. Human Probe Sets Used for GSEA in the Ross Data Set: G98 U133A Corresponding Probe Sets to U133 Plus 2.0 Only most variant probe sets (standard deviation  > 0.5) were retained for GSEA. Ross ME  Mahfouz R  Onciu M  et al: Blood 104:3679-3687  2004.
Tissue: Stem Cell
Study organism: Human
Platform: affy_U133Plus2
Source paper: PMID 18565887, TableA141

Genes (5):
HOXA10, HOXA5, PROM1, RP1-170O19.21, SKAP2
